Nagashima-type palmoplantar keratosis
Rattus norvegicus, Alliance of Genome Resources disease annotations

A nonepidermolytic palmoplantar keratoderma characterized by mild, well-demarcated, diffuse erythematous hyperkeratosis that is nonprogressive after the second decade of life which extends onto the dorsal surfaces of the palms and feet and the Achilles tendon area, with a high frequency of hyperhidrosis on the palms and soles and without flexion contractures or constricting bands that has material basis in homozygous or compound heterozygous mutation in the SERPINB7 gene on chromosome 18q21.33.

Identifier: DOID:0070555
Synonyms: NPPK; palmoplantar keratoderma Nagashima type; PPKN; SERPINB7-RELATED CONDITION; SERPINB7-RELATED DISORDERS
Parent terms: is a nonepidermolytic palmoplantar keratoderma; is a autosomal recessive disease; is a Diffuse Palmoplantar Keratoderma
Evidence codes: IEA electronic annotation

Associated genes (1):
- Serpinb7 (serpin family B member 7): implicated via orthology, IEA based on SERPINB7 (Hsa)
